GO term: gamma-aminobutyric acid reuptake
Species: Canis lupus familiaris
Database: Gene Ontology annotations
Description: The uptake of gamma-aminobutyric acid (GABA, 4-aminobutyrate) by neurons or glial cells. This process leads to inactivation and recycling of neurotransmitters.
Identifier: GO:0051936
Synonyms: GABA reuptake; gamma-aminobutyric acid uptake involved in synaptic transmission
Parent terms: is a gamma-aminobutyric acid transport; is a amino acid neurotransmitter reuptake
Aspect: biological process
Evidence codes: IEA electronic annotation

Genes annotated directly (1):
- SLC6A1 (solute carrier family 6 member 1): involved in, IEA
